GO term: DNA recombinase assembly
Species: Candida dubliniensis CD36
Database: Gene Ontology annotations
Description: The aggregation, arrangement and bonding together of strand exchange proteins (recombinases) into higher order oligomers on single-stranded DNA.
Identifier: GO:0000730
Synonyms: Rad51 nucleoprotein filament formation
Parent terms: is a protein-DNA complex assembly; is a DNA repair complex assembly; part of double-strand break repair via synthesis-dependent strand annealing
Aspect: biological process
Evidence codes: IEA electronic annotation

Genes annotated directly (2):
- DLH1 (recombinase): acts upstream of or within, IEA
- RAD51 (recombinase): acts upstream of or within, IEA
